CHEMBL209970
Homo sapiens, Probes & Drugs

Targets (6):
- MMP14 (matrix metallopeptidase 14): biochemical pActivity 5.33
- MMP13 (matrix metallopeptidase 13): biochemical pActivity 6.64
- MMP2 (matrix metallopeptidase 2): biochemical pActivity 6.45
- MMP9 (matrix metallopeptidase 9): biochemical pActivity 5.78
- MMP1 (matrix metallopeptidase 1): biochemical pActivity 5.06
- ADAM17 (ADAM metallopeptidase domain 17): biochemical pActivity 8.82; cellular pActivity 8.52
